Organism: Homo sapiens
Source: Institute of Bioinformatics, Enrichment Map gene sets

Genes (366):
ASAP1, PEAK1, VAV3, SNCA, SOS1, TRIP6, S100A11, SFPQ, DYNLL1, PTPN1, LIMD1, KHDRBS1, YWHAB, CRK, RAC1, ITGB1, RPS6KA1, LCK, ATXN2, PRKCZ, PIK3R2, UBB, RALB, MAP2K3, SDC1,
RELA, CAVIN2, UBASH3B, MINK1, HDAC1, AP2A1, MAGI1, CBLC, RPS6KA2, SIRPA, PDLIM4, KRT5, PTPN6, PLCG2, VASP, MPZL1, PLEC, APPL1, SRC, CASP9, ERBIN, MAPK7, SOS2, FRK, KIT,
PKM, SNX5, PDLIM1, SNRPD2, REPS2, HIPK2, FYN, PTPRK, MT-CO2, ACTR2, DYRK1B, STIP1, TNK2, CLTC, RPS6KB1, MAPK14, PRKAA2, TRIM29, PFN1, STK11, TFG, BRAF, RHOA, ARHGEF4, ESYT1,
STAM2, ACTA2, KRT18, BAIAP2, LDHA, CALM1, LDLR, CDK5, PYGB, CYSRT1, IQGAP1, HTT, MVP, LPP, PHLDB2, SH3GL3, PIK3R3, SDC4, JUP, ANXA1, SCAMP3, FLOT2, MAPK8, FOXO1, PTPN11,
AXL, AP2S1, YWHAZ, MAP3K14, NCK2, CRIM1, SMU1, SH3BGRL, PRKD1, SPART, PRKCI, SP1, ENSA, ENO1, NCK1, PRKCA, TNS1, CC2D1A, DYRK1A, MTOR, S100A14, GSK3B, H3-4, INPPL1, DYRK4,
CTNND1, CBL, JAK1, C11orf52, MAP2K1, SOCS1, RPS6KA5, CALCOCO2, EGFR, SLC25A6, INSR, PRKCB, CTBP1, TLN1, HNRNPR, CAV2, EPN1, CDV3, PRKAR1A, FLNB, PLEKHA6, ATF1, PDZD11, MTA2, MYL12B,
TGIF1, EPHB1, SLITRK6, STAT1, SLC12A7, DOCK1, SNX33, PTEN, RAF1, CSTB, ACTB, AHCYL1, RIN1, JUN, STAT3, RPS10, GIT2, ALB, SERPINB3, CYLD, STAT5B, GAREM1, LYN, CAVIN1, MYC,
MAPK9, CCDC50, HNRNPDL, ATP1A1, KRT6A, ZDHHC5, EPHB4, SOCS3, STAT2, PGAM1, ITCH, CALD1, BCL2, ARHGAP32, CASKIN2, CDK1, EFNB2, SHB, ITGB4, DAPP1, WBP2, ANXA4, OTUD6B, PPP2R3A, ABL2,
BAIAP2L1, SCRIB, LAPTM4A, ACTN4, EPS15L1, APPL2, DOK1, CREB1, SLC5A5, ELMO2, ERBB3, SPRY1, EEF1A2, PLSCR1, CFL1, CSK, MAP2K5, ADAM17, ARHGEF5, COL17A1, PPP1R14B, PIK3CA, PLD2, GRB2, DYRK3,
USP31, CD59, PLCG1, TNS4, MYH9, CDK2, EEF1A1, PARD3, SHC1, PIK3R1, HAT1, PIK3C2B, EPN3, SH2B1, DSG2, LSR, STX4, APP, HGS, PEBP1, RPL30, GSK3A, ANKS1A, ARF4, FOS,
DOCK4, ACTN1, TOM1L2, PRKAA1, SMAD2, MAPK1, DDX3X, TOM1L1, EGF, PKP3, CRKL, MARVELD2, PRKX, CLTA, RPS27L, PHPT1, TKT, ELF3, FLOT1, PRP4K, NEDD4, RBCK1, PKP4, EIF4G1, SH3GL2,
GPRC5A, SRI, GRK2, ARHGAP35, PTK2B, PDCD6IP, RAB5A, BAD, PTPRE, ZPR1, EIF4EBP1, PITPNA, EPHA4, ITLN2, RPLP0, ERBB2, MAPK3, ANXA2, SDC3, PAK1, RBBP7, RBM3, RALBP1, PIK3CD, CEBPA,
ACTR3, ARHGEF7, CDH2, NECTIN1, SPRY4, CEBPB, PHLPP1, MAP3K1, KIAA1217, VAV2, TNS2, RIPK1, ZFYVE16, ARHGAP5, NFKB1, USP6NL, PKN2, EPPK1, HUWE1, ARAF, MYO6, PDPK1, GRB7, PLEKHN1, TYK2,
PTPN18, MAP3K2, HRAS, NEDD9, WASL, KRT7, JUND, CDC42, PKP2, EPHB3, EPHA1, GRB14, TNS3, ANTXR1, ALDOA, GRB10, VAV1, RGS16, PTTG1IP, PXN, S100A10, ITSN2, SPRY2, PTPRF, EPN2,
HEL113, RPS2, VCL, PRAG1, EPHB2, MAP2K2, PTK6, FRS2, SDCBP, GJA1, EPHA2, ADAM9, ARAP1, TFRC, PLEKHA5, AHNAK

Pathway: EGFR1
